# transaldolase activity

Organism: Mus musculus
Source: Gene Ontology annotations
Aspect: molecular function
Evidence codes: EXP inferred from experiment; IBA biological aspect of ancestor; IDA direct assay; IEA electronic annotation; IMP mutant phenotype; ISO sequence orthology

Catalysis of the reaction: sedoheptulose 7-phosphate + D-glyceraldehyde 3-phosphate = D-erythrose 4-phosphate + D-fructose 6-phosphate.

Genes annotated directly (1):
- Taldo1 (transaldolase 1): enables, EXP PMID:17003133; IMP PMID:27703206; IDA (part of pentose-phosphate shunt; occurs in cytosol) PMID:5360673; IDA (occurs in cytosol) PMID:5360673; 5 more

Identifier: GO:0004801
Synonyms: sedoheptulose-7-phosphate:D-glyceraldehyde-3-phosphate glyceronetransferase activity
Parent terms: is a transketolase or transaldolase activity
